# regulation of gastric acid secretion

Organism: Xenopus laevis
Source: Gene Ontology annotations
Aspect: biological process
Evidence codes: ISS sequence or structural similarity

Any process that modulates the rate frequency or extent of gastric secretion. Gastric secretion is the regulated release of gastric acid (hydrochloric acid) by parietal or oxyntic cells during digestion.

Genes annotated directly (1):
- kcnq1.L (potassium channel, voltage gated KQT-like subfamily Q, member 1 L homeolog): acts upstream of or within, ISS

Identifier: GO:0060453
Parent terms: is a regulation of digestive system process; is a regulation of secretion
Regulates: regulates gastric acid secretion
